nephronophthisis
Homo sapiens, Rat Genome Database disease ontology annotations

A kidney disease that is characterized by a chronic tubulointerstitial nephritis that progress to terminal renal failure during the second decade (juvenile form) or before the age of 5 years (infantile form) resulting from dysfunction of ciliary proteins (ciliopathy).

Identifier: DOID:12712
Synonyms: medullary cystic disease; medullary cystic kidney
Parent terms: is a autosomal recessive disease; is a cystic kidney disease
Child terms with annotated genes: nephronophthisis 1 (14); nephronophthisis 2 (3); nephronophthisis 3 (2); nephronophthisis 4 (1); nephronophthisis 7 (1); nephronophthisis-like nephropathy 1 (2); nephronophthisis 11 (1); nephronophthisis 12 (1); nephronophthisis 9 (1); nephronophthisis 13 (1); nephronophthisis 14 (1); nephronophthisis 15 (1); nephronophthisis 16 (1); nephronophthisis 18 (1); nephronophthisis 19 (1); nephronophthisis 20 (1); Nephronophthisis-like Nephropathy 2 (1)
Evidence codes: IAGP association of genotype and phenotype; ISS sequence or structural similarity

Genes annotated directly (33):
- RBM48 (RNA binding motif protein 48): IAGP from ClinVar PMID:26489029
- AHI1 (Abelson helper integration site 1): IAGP from ClinVar PMID:15322546; ISS from MouseDO
- DYNC2H1 (dynein cytoplasmic 2 heavy chain 1): IAGP from ClinVar PMID:25741868
- PKHD1 (PKHD1 ciliary IPT domain containing fibrocystin/polyductin): IAGP from ClinVar PMID:11898128
- KIF7 (kinesin family member 7): IAGP from ClinVar PMID:21552264
- RPGRIP1L (RPGRIP1 like): IAGP from ClinVar; IAGP PMID:17558409; IAGP from ClinVar PMID:18414213; 3 more
- GLIS2 (GLIS family zinc finger 2): IAGP from ClinVar; IAGP from ClinVar PMID:25741868; IAGP from ClinVar PMID:28492532
- KAT6B (lysine acetyltransferase 6B): IAGP from ClinVar PMID:25741868
- INVS (inversin): IAGP from ClinVar; IAGP from ClinVar PMID:11935322; IAGP from ClinVar PMID:12872123; 4 more
- HNF1B (HNF1 homeobox B): IAGP from ClinVar PMID:15068978
- INCENP (inner centromere protein): IAGP from ClinVar PMID:26489029
- PIAS1 (protein inhibitor of activated STAT 1): IAGP from ClinVar PMID:26489029
- CNTRL (centriolin): ISS from MouseDO
- NPHP3-AS1 (NPHP3 antisense RNA 1): IAGP from ClinVar PMID:25741868; IAGP from ClinVar PMID:28492532
- WDR19 (WD repeat domain 19): IAGP from ClinVar PMID:22019273; IAGP from ClinVar PMID:25741868
- FAM186B (family with sequence similarity 186 member B): IAGP from ClinVar PMID:26489029
- PKD1 (polycystin 1, transient receptor potential channel interacting): IAGP from ClinVar PMID:25741868
- NPHP4 (nephrocystin 4): IAGP from ClinVar; IAGP from ClinVar PMID:12205563; IAGP from ClinVar PMID:17576681; 7 more
- NPHP3-ACAD11 (NPHP3-ACAD11 readthrough (NMD candidate)): IAGP from ClinVar PMID:25741868; IAGP from ClinVar PMID:28492532
- IFT140 (intraflagellar transport 140): IAGP from ClinVar PMID:28492532
- TTC21B (tetratricopeptide repeat domain 21B): IAGP from ClinVar PMID:17576681; IAGP from ClinVar PMID:18327258; IAGP from ClinVar PMID:18414213; 3 more
- RMND1 (required for meiotic nuclear division 1 homolog): IAGP from ClinVar; IAGP from ClinVar PMID:24033266
- WWTR1 (WW domain containing transcription regulator 1): ISS from MouseDO
- SDCCAG8 (SHH signaling and ciliogenesis regulator SDCCAG8): ISS from MouseDO
- NPHP3 (nephrocystin 3): IAGP from ClinVar PMID:12872122; IAGP PMID:17855640; IAGP from ClinVar PMID:18371931; 4 more
- IQCB1 (IQ motif containing B1): IAGP from ClinVar PMID:15723066; IAGP from ClinVar PMID:17576681; IAGP PMID:18076122; 3 more
- MOCOS (molybdenum cofactor sulfurase): IAGP from ClinVar PMID:25741868
- IFT172 (intraflagellar transport 172): IAGP from ClinVar; IAGP from ClinVar PMID:25741868
- FAN1 (FANCD2 and FANCI associated nuclease 1): IAGP from ClinVar PMID:25741868
- TMEM67 (transmembrane protein 67): IAGP from ClinVar PMID:17160906; IAGP from ClinVar PMID:17397051; IAGP from ClinVar PMID:18327255; 4 more
- ADAMTS9 (ADAM metallopeptidase with thrombospondin type 1 motif 9): IAGP from ClinVar PMID:25741868
- NPHP1 (nephrocystin 1): IAGP from ClinVar; IAGP from ClinVar PMID:10620543; IAGP from ClinVar PMID:10712196; 13 more
- CEP290 (centrosomal protein 290): IAGP from ClinVar; IAGP from ClinVar PMID:16199547; IAGP from ClinVar PMID:16682970; 11 more

Genes annotated directly: IAGP from ClinVar (5):
CLCN5, CPLANE1, MKKS, NIPBL, REN

Further genes annotated to more specific terms (10):
ANKS6, CEP164, CEP83, DCDC2, MAPKBP1, NEK8, RANGAP1, SLC41A1, XPNPEP3, ZNF423
